GO term: thyroid hormone binding
Species: Xenopus laevis
Database: Gene Ontology annotations
Description: Binding to thyroxine (T4) or triiodothyronine (T3), tyrosine-based hormones produced by the thyroid gland.
Identifier: GO:0070324
Parent terms: is a hormone binding
Aspect: molecular function
Evidence codes: IDA direct assay; IEA electronic annotation

Genes annotated directly (5):
- thra.L (thyroid hormone receptor alpha L homeolog): enables, IDA PMID:2402492; IDA PMID:2587261; IEA
- thra.S (thyroid hormone receptor alpha S homeolog): enables, IDA PMID:2402492; IEA
- thrb.L (thyroid hormone receptor, beta L homeolog): enables, IDA PMID:12553426; IDA PMID:15590892; IDA PMID:16627555; IEA
- thrb.S (thyroid hormone receptor, beta S homeolog): enables, IEA
- ttr.L (transthyretin L homeolog): enables, IDA PMID:11017780; IDA PMID:11080066; IDA PMID:12228058; IDA PMID:12553426; 3 more
